regulation of mitotic cell cycle, embryonic (GO:0009794)
Caenorhabditis elegans, WormEnrichr library GO Biological Process AutoRIF

Set type: genes linked to the term through PubMed papers that mention both

Genes (78):
- air-2 (Aurora/IPL1-related protein kinase 2)
- alh-12 (Aldehyde dehydrogenase domain-containing protein)
- ani-1 (Anillin-like protein 1)
- ani-2 (Anillin-like protein 2)
- ani-3 (Anillin-like protein 3)
- apc-1 (Anaphase-promoting complex subunit 1)
- atl-1 (Serine/threonine-protein kinase ATR;non-specific serine/threonine protein kinase)
- atx-2 (Ataxin-2 homolog;Sm domain-containing protein)
- bir-1 (Chromosomal passenger complex protein bir-1)
- bir-2 (Baculoviral IAP repeat-containing protein bir-2)
- bub-1 (Mitotic checkpoint serine/threonine-protein kinase bub-1)
- ccr-4 (poly(A)-specific ribonuclease)
- cdc-25.1 (M-phase inducer phosphatase cdc-25.1)
- cdc-48.1 (Transitional endoplasmic reticulum ATPase homolog 1)
- cdc-48.2 (Transitional endoplasmic reticulum ATPase homolog 2)
- cdk-1 (Cyclin-dependent kinase 1)
- cdk-11.1 (Cyclin-dependent kinase 11.1)
- chn-1 (E3 ubiquitin-protein ligase CHIP)
- cyb-3 (G2/mitotic-specific cyclin-B3)
- cye-1 (G1/S-specific cyclin-E)
- dim-1 (Disorganized muscle protein 1)
- dpy-1 (VWFA domain-containing protein)
- emb-27 (Cell division cycle protein 16 homolog)
- F46C5.9 (WD_REPEATS_REGION domain-containing protein)
- fzy-1 (WD repeat-containing protein fzy-1)
- gld-1 (Female germline-specific tumor suppressor gld-1)
- glp-4 (Valine--tRNA ligase)
- goa-1 (Guanine nucleotide-binding protein G(o) subunit alpha)
- gpa-16 (Guanine nucleotide-binding protein alpha-16 subunit)
- gpd-3 (Glyceraldehyde-3-phosphate dehydrogenase 3)
- gpr-1 (G-protein regulator 1)
- gpr-2 (G-protein regulator 2)
- gsp-1 (Serine/threonine-protein phosphatase PP1-alpha)
- gsp-2 (Serine/threonine-protein phosphatase PP1-beta)
- hal-3 (uncharacterized protein)
- ham-3 (SWI/SNF chromatin-remodeling accessory subunit 1)
- him-10 (Kinetochore protein Nuf2 homolog)
- hip-1 (STI1 domain-containing protein)
- hpl-1 (Chromobox protein homolog hpl-1)
- hpl-2 (Chromobox protein homolog hpl-2)
- kin-19 (Casein kinase I isoform alpha)
- lab-1 (Long arms of the bivalent protein 1)
- let-711 (CCR4-NOT transcription complex subunit let-711)
- lev-11 (Levamisole resistant protein 11;Tropomyosin;Tropomyosin isoforms a/b/d/f;Tropomyosin isoforms c/e)
- lin-35 (Retinoblastoma-like protein homolog lin-35)
- lin-37 (uncharacterized protein)
- mcm-7 (DNA replication licensing factor MCM7)
- mdl-1 (Mad-like protein 1)
- mec-1 (BPTI/Kunitz inhibitor domain-containing protein;CRE-MEC-1 protein;Papilin)
- mel-28 (Protein mel-28)
- mes-2 (Histone-lysine N-methyltransferase mes-2)
- mes-3 (Polycomb protein mes-3)
- mes-4 (Histone-lysine N-methyltransferase mes-4)
- mes-6 (Polycomb protein mes-6)
- mex-5 (Zinc finger protein mex-5)
- mex-6 (Zinc finger protein mex-6)
- mxl-1 (Max-like protein 1)
- ncl-1 (B box-type domain-containing protein;B-box type zinc finger protein ncl-1;RING-type E3 ubiquitin transferase)
- nekl-3 (Serine/threonine-protein kinase nekl-3)
- pal-1 (Homeobox protein pal-1)
- pcn-1 (Proliferating cell nuclear antigen)
- pos-1 (RNA-binding protein pos-1)
- prom-1 (FBXO47 ARM repeats region domain-containing protein)
- puf-5 (Pumilio domain-containing protein 5)
- puf-7 (Pumilio domain-containing protein 7)
- puf-8 (PUM-HD domain-containing protein)
- sao-1 (GYF domain-containing protein;Suppressor of aph-1)
- sep-1 (Separin homolog sep-1)
- sgo-1 (Shugoshin)
- swsn-2.2 (SWI/SNF chromatin-remodeling accessory subunit 2)
- tbb-1 (Tubulin beta chain)
- tbb-2 (Tubulin beta-2 chain)
- ufd-1 (Ubiquitin fusion degradation protein 1 homolog)
- unc-75 (RRM domain-containing protein)
- wee-1.3 (Membrane-associated tyrosine- and threonine-specific cdc2-inhibitory kinase wee-1.3)
- zen-4 (Kinesin-like protein)
- zyg-8 (Serine/threonine-protein kinase zyg-8)
- zyg-9 (Zygote defective protein 9)
